Organism: Caenorhabditis elegans
Source: WormBase anatomy annotations

Genes expressed here (1):
- unc-45 (UNC-45/Cro1/She4 central domain-containing protein): WBPaper00003891

Structure: posterior inner longitudinal muscle right
Posterior inner longitudinal male muscle
Identifier: WBbt:0003784
Parent terms: is a inner longitudinal muscle
